Marburg virus NP messenger RNA (MV NP mRNA)
Therapeutic Target Database, clinical trial target

Gene: MV NP mRNA
Synonyms: Protein N (mRNA); Nucleoprotein (mRNA); Nucleocapsid protein (mRNA)
Class: mRNA target
Function: The encapsidated genomic RNA is termed the nucleocapsid and serves as template for transcription and replication. During replication, encapsidation by NP is coupled to RNA synthesis and all replicative products are resistant to nucleases. Encapsidates the genome, protecting it from nucleases.

Drugs by highest clinical status
Phase 1: AVI-7288
